# Hrd1p ubiquitin ligase ERAD-L complex

Organism: Homo sapiens
Source: Gene Ontology annotations
Aspect: cellular component
Evidence codes: IDA direct assay; IMP mutant phenotype

A multiprotein complex that recognizes and ubiquitinates proteins with misfolded luminal domains during ER-associated protein degradation (ERAD). In S. cerevisiae, this complex contains the ubiquitin ligase Hrd1p.

Genes annotated directly (2):
- SEL1L (SEL1L adaptor subunit of SYVN1 ubiquitin ligase): part of, IMP PMID:26471130
- SYVN1 (synoviolin 1): part of, IMP PMID:26471130; IDA PMID:28827405

Identifier: GO:0000839
Parent terms: is a Hrd1p ubiquitin ligase complex
